# pericycle

Organism: Homo sapiens
Source: Harmonizome dataset TISSUES Text-mining Tissue Protein Expression Evidence Scores
Set type: tissue
Association: protein-tissue associations from automated text-mining of biomedical literature
Measurement: association by text-mining

A thin layer of parenchymatous or sclerenchymatous cells that surrounds the stele in most vascular plants. (BRENDA Tissue and Enzyme Source Ontology, BTO_0001465)

Genes (43):
- LARS1 (leucyl-tRNA synthetase 1)
- GUSB (glucuronidase beta)
- ATN1 (atrophin 1)
- SS18L1 (SS18L1 subunit of BAF chromatin remodeling complex)
- FAM107A (family with sequence similarity 107 member A)
- NLRC3 (NLR family CARD domain containing 3)
- DUSP12 (dual specificity phosphatase 12)
- SLC26A2 (solute carrier family 26 member 2)
- H3C6 (H3 clustered histone 6)
- H3C3 (H3 clustered histone 3)
- H3C10 (H3 clustered histone 10)
- H3C1 (H3 clustered histone 1)
- RBMS2 (RNA binding motif single stranded interacting protein 2)
- DUSP8 (dual specificity phosphatase 8)
- LSM4 (LSM4 homolog, U6 small nuclear RNA and mRNA degradation associated)
- ATAD2 (ATPase family AAA domain containing 2)
- GLG1 (golgi glycoprotein 1)
- LGALS4 (galectin 4)
- CASD1 (CAS1 domain sialic acid O acetyltransferase 1)
- NBPF8 (NBPF member 8)
- PROC (protein C, inactivator of coagulation factors Va and VIIIa)
- GLUL (glutamate-ammonia ligase)
- FEN1 (flap structure-specific endonuclease 1)
- MAP2K4 (mitogen-activated protein kinase kinase 4)
- SCP2 (sterol carrier protein 2)
- MATK (megakaryocyte-associated tyrosine kinase)
- CDKN2A (cyclin dependent kinase inhibitor 2A)
- PTH1R (parathyroid hormone 1 receptor)
- NBPF10 (NBPF member 10)
- PCK2 (phosphoenolpyruvate carboxykinase 2, mitochondrial)
- AURKB (aurora kinase B)
- PCK1 (phosphoenolpyruvate carboxykinase 1)
- THRB (thyroid hormone receptor beta)
- H2AC20 (H2A clustered histone 20)
- H2AC19 (H2A clustered histone 19)
- H2AC18 (H2A clustered histone 18)
- MYB (MYB proto-oncogene, transcription factor)
- HMGA2 (high mobility group AT-hook 2)
- CARTPT (CART prepropeptide)
- IL2 (interleukin 2)
- CDK1 (cyclin dependent kinase 1)
- TAP1 (transporter 1, ATP binding cassette subfamily B member)
- TXN (thioredoxin)
